abolished protein localization to cell tip during vegetative growth
Schizosaccharomyces pombe, PomBase single-locus phenotype annotations

A cell phenotype observed in the vegetative growth phase of the life cycle in which the localization of a protein to the cell tip is abolished.

Identifier: FYPO:0001585
Synonyms: abolished protein localisation to cell tip during vegetative growth; abolished protein localization to cell end during vegetative growth; protein localization to cell tip abolished during vegetative growth
Parent terms: is a abnormal protein localization to cell tip during vegetative growth
Child terms with annotated genes: abolished protein localization to cell tip, with protein distributed in plasma membrane or cortex (7); abolished protein localization to cell tip, with protein mislocalized to cytoplasm (14); abolished protein localization to cell tip during mitotic interphase (6)

Genes whose perturbation gives this phenotype (18):
- lsg1 (Lsk1 complex gamma subunit lsg1): lsg1delta (deletion, microscopy) PMID:21850271
- pom1 (DYRK family cell polarity protein kinase Pom1): pom1-delta499N-term (partial_amino_acid_deletion, Not assayed or wild type, microscopy) PMID:21703453
- its3 (1-phosphatidylinositol-4-phosphate 5-kinase): its3-1 (amino_acid_mutation, Not assayed or wild type, microscopy) PMID:21148300
- vps45 (vacuolar sorting protein Vps45): vps45delta (deletion, microscopy) PMID:17287531
- myo52 (myosin type V): myo52delta (deletion, microscopy) PMID:16421926; myo52delta (deletion, microscopy) PMID:22137473; myo52delta (deletion, microscopy) PMID:22768263
- rga2 (putative Rho-type GTPase-activating protein Rga2): rga2deltaN1-344 (partial_amino_acid_deletion, Not assayed or wild type, microscopy) PMID:18793338
- for3 (formin For3): for3delta (deletion, microscopy) PMID:23051734; for3delta (deletion, microscopy) PMID:22137473
- sft2 (transport protein Sft2): sft2delta (deletion, microscopy) PMID:21850271
- pal1 (protein Pal1): pal1delta (deletion, microscopy) PMID:29249658
- scd1 (RhoGEF Scd1): scd1delta (deletion, microscopy) PMID:21849474
- mor2 (morphogenesis protein Mor2): mor2-786 (nucleotide_mutation, Not assayed or wild type, microscopy) PMID:12234926
- gos1 (SNARE protein Gos1): gos1delta (deletion, microscopy) PMID:21850271
- sbg1 (actinomyosin ring linker protein Sbg1): sbg1delta (deletion, microscopy) PMID:27898700; sbg1+ (wild_type, Knockdown, microscopy) PMID:27898700
- rga3 (Rho-type GTPase-activating protein Rga3): rga3deltaC1 (partial_amino_acid_deletion, Not assayed or wild type, microscopy) PMID:30279276
- spo20 (phosphatidylinositol/phosphatidylcholine transfer protein Spo20): spo20-KC104 (amino_acid_mutation, Not assayed or wild type, microscopy) PMID:11294895
- tea3 (cell end marker Tea3): tea3delta (deletion, microscopy) PMID:12007420
- bgs1 (primary septum and spore wall linear 1,3-beta-glucan synthase catalytic subunit Bgs1): bgs1delta (deletion, microscopy) PMID:27898700
- knk1 (AAA family ATPase): knk1-C (partial_amino_acid_deletion, Not assayed or wild type, microscopy) PMID:25422470

Further genes annotated to more specific terms (21):
skb1, tea4, nda3, mub1, hus5, orb6, tea2, end4, apl4, tsc1, ras1, nak1, spa2, sec8, sle1, tip1, tea1, sde2, pob1, gyp1, myo1
